Organism: Mus musculus (genes given as human orthologs)
Source: Harmonizome dataset MPO Gene-Phenotype Associations
Set type: phenotype
Association: gene-phenotype associations from phenotyping studies of knockout mice
Measurement: association by various assays depending on phenotype

Genes (7):
- EPS8L2 (EPS8 signaling adaptor L2)
- MYO6 (myosin VI)
- FSCN2 (fascin actin-bundling protein 2, retinal)
- MYO7A (myosin VIIA)
- ATOH1 (atonal bHLH transcription factor 1)
- PTPRQ (protein tyrosine phosphatase receptor type Q)
- GRXCR1 (glutaredoxin and cysteine rich domain containing 1)

Gene list: decreased inner hair cell stereocilia number
decreased number (or less than the expected 100 or so) of the nonmotile, actin-filled specialized microvilli (stereocilia) normally arrayed on cochlear inner hair cells (Mammalian Phenotype Ontology, MP_0004534)
Link: http://www.informatics.jax.org/searches/Phat.cgi?id=MP:0004534
